Organism: Homo sapiens
Source: RegNetwork

Targets (17):
- HESX1 (HESX homeobox 1)
- BEST1 (bestrophin 1)
- PAX6 (paired box 6)
- FOXA2 (forkhead box A2)
- DMBX1 (diencephalon/mesencephalon homeobox 1)
- CDC25C (cell division cycle 25C)
- TYR (tyrosinase)
- AURKA (aurora kinase A)
- IL6 (interleukin 6)
- DCT (dopachrome tautomerase)
- RBP3 (retinol binding protein 3)
- CCNG2 (cyclin G2)
- MITF (melanocyte inducing transcription factor)
- IGF1 (insulin like growth factor 1)
- POU1F1 (POU class 1 homeobox 1)
- ATXN1 (ataxin 1)
- TLE4 (TLE family member 4, transcriptional corepressor)

Regulator: OTX2 (orthodenticle homeobox 2)
